# ZNF512 (zinc finger protein 512)

Organism: Homo sapiens
Source: ChEA3 tissue library, urinary
Content: genes co-expressed with the factor in samples of this tissue

Co-expressed genes (300):
INHCAP DEFB109B RP11-98L12.2 IFITM4P GPR79P RP11-403I13.4 RP11-303G3.6 TRBV27 DEFB109A RP11-1221G12.2 AC005779.2 RPSAP41 RP11-506K19.1 FAM90A2P RP11-404P21.9 CTC-295J13.3 RFPL1 PARP4P3 RP1-37E16.12 RP11-15B24.3 CTD-2207L17.1 HSFY2 TRGV5 TRGV2 OR52H2P
OR7E12P CSPG4P5 NUP210P3 TEX21P AC131097.4 RP11-382B18.5 FAM238A PFN1P6 TDH ENPP7P1 HCG22 HCG27 ULK4P2 PIK3R6 RP11-145E5.5 RP11-403P17.5 ULK4P1 RSU1P3 RP11-402G3.3 GOLGA8M RP11-402G3.5 RP11-231C14.6 BMS1P4 KIZ RP11-55J15.2
IDSP1 RP11-342A23.1 OR8T1P PFN1P4 TRGV4 PPP1R2P1 RP11-672F9.1 SERTM2 RP11-77K12.5 RP11-472I20.5 ZFP90 RPL23AP53 RP13-33H18.1 RPL23AP34 ARSLP1 MRPL35P3 ATE1OSP CCDC192 AL365273.1 ANOS2P PHF24 RP11-848G14.2 CTD-2313N18.7 LGALS9DP AGAP10P
AC243587.1 HMGN2P5 RP11-529I21.2 MRPS31P4 RP11-508N22.9 ADAM20P1 ZNF705A ANTXRLP1 RP11-192N10.2 AC092835.2 SIGLEC22P SHISA6 DEFB109D RP11-81A22.5 RP11-795F19.5 RRN3P2 RP11-12A20.11 AC016582.2 SPTLC1P1 BLID CH17-13I23.3 RP11-340E6.1 MIPEPP3 RP11-123K3.4 PFN1P8
MBL3P AP002884.2 SMURF2P1 FAM90A1 RP11-844P9.2 H3P4 SVIL2P RP11-266K4.1 TBC1D26 OR5BK1P UBE2L2 RP11-23J9.7 AF011889.5 RP11-454P7.3 RP11-274B21.13 RP4-777O23.3 RP11-505K9.4 RP11-433C9.3 ZNF705EP NPIPB1P RP1-302G2.5 BMS1P21 RP11-885B4.2 PFN1P3 AL135791.1
SPDYE18 CCDC150P1 RP11-903H12.5 GLUD1P3 FAM86HP C3orf86P RP3-370M22.8 RP11-236F9.2 RP11-369J21.13 TRGV1 OR7E13P MBL1P ZCCHC18 RP11-478C6.2 KLRA1P RP4-614O4.11 BMS1P7 UBE2Q2P6 SIGLEC16 FAM91A3P PKD1L3 TSSK1B TSTD3P CCL27 LA16C-306E5.2
RP11-474N8.9 AC130709.1 ZBTB32 MYOT CTXN2 AC055876.1 FAM187B2P PARGP1 ADAM21 LINC00674 RP11-551L14.8 PTCHD3P1 C3orf80 RP11-727A23.8 RP11-574K11.31 RP11-697N18.3 RP11-586K12.13 WASHC2FP RP11-403F21.4 CSAG2 RP11-763B22.3 RPL23AP1 CTD-2285G11.1 RP11-403I13.9 CEP164P1
PTMAP4 RP3-465N24.5 TPTE2P3 RP11-69H7.2 BMS1P3 RP11-295P9.13 PGBD4P3 GLUD1P2 FAM86FP RP11-458D21.5 RP5-937E21.8 RP11-686G8.1 SRD5A2 ZNF550 RP5-1173I20.1 FGF10 TAS2R12P AC023908.1 RP11-1223D19.2 RP11-244K5.6 MICE TEX12 MS4A15 MISFA RP11-756A22.7
RP11-193F5.4 DCP1A CHMP4A STRIP1 RP11-353N4.5 AC018804.6 RP11-301M17.1 RNASE4 XX-FW81066F1.2 AC010547.9 FBXL22 SRP54-AS1 PPP1R2 AC007875.2 VIPR2 OR7E101P RP11-495P10.10 RP11-407P15.1 RPS10P2 OR2C3 RP11-741G21.1 EEF1DP7 RP11-343C2.9 NBPF5P NKAPP1
AC009120.3 RPS21P4 GPR146 RAB44 CADM3 PPIEL CH17-478G19.2 KCNK4 RFPL3S SYNJ2BP-COX16 AC007272.3 ZNF23 AC090774.2 SULT1A3 ANG PPP1R2P4 TUBB8P11 SERGEF GCSHP3 AC027682.1 RP11-84A14.6 RPS4XP16 OR5AH1P AMY1B SUGT1P1
RP11-453E17.3 REP15 RAB28P5 LMAN1L AC213203.1 RP11-27I1.4 IGHE CEACAM20 RP11-108M9.5 MRPL35P2 ZNF337 HLA-J RP11-248C1.3 RP11-212D3.2 PRR13P2 NKX6-2 BTG1P1 BP-2189O9.2 RP11-96L14.7 GS1-259H13.13 AC090958.5 RP11-529H20.3 RP11-58C22.1 KRT18P60 RP11-643G16.4
VPS11 ACYP2 EIF4ENIF1 CR848007.2 YTHDF3 CD99P1 ZNRF2P2 KRTAP5-2 HMGN2P28 CH17-385C13.2 NFATC3 TRGV3 RP11-1277A3.2 RP11-157L3.6 RPL23AP11 RP11-89K11.1 BTNL10P RP11-1280N14.3 GPR55 GJA9 PGA5 ILK OR52V1P RP11-727A23.1 CC2D2B
